Organism: Mus musculus
Source: miEAA, miRTarBase mature

microRNAs (7):
mmu-miR-324-3p mmu-miR-297a-5p mmu-miR-410-3p mmu-miR-149-5p mmu-miR-344e-3p mmu-miR-344d-3p mmu-miR-26a-5p

microRNA set: Wwtr1
